# Brain - Spinal Cord (Cervical C-1) Female 50-59

Organism: Homo sapiens
Source: Enrichr library GTEx Tissues V8 2023
Set type: genes expressed above or below average in a tissue or tissue sample
Resource: https://gtexportal.org/home/

Up-regulated or higher (100):
- ABCA2 (ATP binding cassette subfamily A member 2)
- AGPAT4 (1-acylglycerol-3-phosphate O-acyltransferase 4)
- ANLN (anillin, actin binding protein)
- APLP1 (amyloid beta precursor like protein 1)
- BACE1 (beta-secretase 1)
- BCAS1 (brain enriched myelin associated protein 1)
- CA14 (carbonic anhydrase 14)
- CARNS1 (carnosine synthase 1)
- CDK18 (cyclin dependent kinase 18)
- CHADL (chondroadherin like)
- CLDND1 (claudin domain containing 1)
- CMTM5 (CKLF like MARVEL transmembrane domain containing 5)
- CNDP1 (carnosine dipeptidase 1)
- CNP (2',3'-cyclic nucleotide 3' phosphodiesterase)
- CNTN2 (contactin 2)
- CNTNAP4 (contactin associated protein family member 4)
- CT47A12 (cancer/testis antigen family 47 member A12)
- CTNNA3 (catenin alpha 3)
- DBNDD2 (dysbindin domain containing 2)
- DPYSL5 (dihydropyrimidinase like 5)
- DRGX (dorsal root ganglia homeobox)
- DTNB (dystrobrevin beta)
- ENPP6 (ectonucleotide pyrophosphatase/phosphodiesterase 6)
- ERMN (ermin)
- FA2H (fatty acid 2-hydroxylase)
- FAM124A (family with sequence similarity 124 member A)
- FEZ1 (fasciculation and elongation protein zeta 1)
- FGFR2 (fibroblast growth factor receptor 2)
- FMNL2 (formin like 2)
- FNTB (farnesyltransferase, CAAX box, subunit beta)
- GAL3ST1 (galactose-3-O-sulfotransferase 1)
- GFAP (glial fibrillary acidic protein)
- GJB1 (gap junction protein beta 1)
- GJC2 (gap junction protein gamma 2)
- GPR151 (G protein-coupled receptor 151)
- GPR37 (G protein-coupled receptor 37)
- GPR62 (G protein-coupled receptor 62)
- HAPLN2 (hyaluronan and proteoglycan link protein 2)
- HMSD (histocompatibility minor serpin domain containing)
- HOXB8 (homeobox B8)
- HOXD1 (homeobox D1)
- KCNJ10 (potassium inwardly rectifying channel subfamily J member 10)
- KLK6 (kallikrein related peptidase 6)
- LANCL1 (LanC like glutathione S-transferase 1)
- LHPP (phospholysine phosphohistidine inorganic pyrophosphate phosphatase)
- LLGL1 (LLGL scribble cell polarity complex component 1)
- LRRC63 (leucine rich repeat containing 63)
- MAG (myelin associated glycoprotein)
- MAP6D1 (MAP6 domain containing 1)
- MAP7 (microtubule associated protein 7)
- MARCKSL1 (MARCKS like 1)
- MBP (myelin basic protein)
- MOBP (myelin associated oligodendrocyte basic protein)
- MOG (myelin oligodendrocyte glycoprotein)
- MTMR10 (myotubularin related protein 10)
- MVB12B (multivesicular body subunit 12B)
- MYRF (myelin regulatory factor)
- NIPA1 (NIPA magnesium transporter 1)
- NKAIN2 (sodium/potassium transporting ATPase interacting 2)
- NKX2-2 (NK2 homeobox 2)
- NKX6-2 (NK6 homeobox 2)
- OR2L13 (olfactory receptor family 2 subfamily L member 13)
- OR5J2 (olfactory receptor family 5 subfamily J member 2)
- OR9A2 (olfactory receptor family 9 subfamily A member 2)
- PACS2 (phosphofurin acidic cluster sorting protein 2)
- PAQR4 (progestin and adipoQ receptor family member 4)
- PAQR6 (progestin and adipoQ receptor family member 6)
- PAQR8 (progestin and adipoQ receptor family member 8)
- PCSK6 (proprotein convertase subtilisin/kexin type 6)
- PDE6B (phosphodiesterase 6B)
- PEA15 (proliferation and apoptosis adaptor protein 15)
- PEX5L (peroxisomal biogenesis factor 5 like)
- PKP4 (plakophilin 4)
- PLEKHB1 (pleckstrin homology domain containing B1)
- PLP1 (proteolipid protein 1)
- PRRG1 (proline rich and Gla domain 1)
- RAPGEF5 (Rap guanine nucleotide exchange factor 5)
- RASSF2 (Ras association domain family member 2)
- RBM11 (RNA binding motif protein 11)
- S100B (S100 calcium binding protein B)
- SEC14L5 (SEC14 like lipid binding 5)
- SEMA4D (semaphorin 4D)
- SIRT2 (sirtuin 2)
- SLAIN1 (SLAIN family member 1)
- SLC44A1 (solute carrier family 44 member 1)
- SLC5A11 (solute carrier family 5 member 11)
- ST18 (ST18 C2H2C-type zinc finger transcription factor)
- STMN4 (stathmin 4)
- SYNJ2 (synaptojanin 2)
- TBC1D12 (TBC1 domain family member 12)
- TF (transferrin)
- TMEM144 (transmembrane protein 144)
- TMEM151A (transmembrane protein 151A)
- TMEM278 (transmembrane protein 278)
- TP53INP2 (tumor protein p53 inducible nuclear protein 2)
- TRAK2 (trafficking kinesin protein 2)
- TTYH2 (tweety family member 2)
- TUBA1A (tubulin alpha 1a)
- UGT8 (UDP glycosyltransferase 8)
- ZNF488 (zinc finger protein 488)
